Organism: Danio rerio
Source: ZFIN single-gene phenotypes, by affected structure or process
Aspect: zebrafish anatomy

Genes whose perturbation gives this phenotype (4):
- gja4 (gap junction protein alpha 4): (spotted) gja4<t37ui/t37ui> ZDB-PUB-201208-39
- gja5b (gap junction protein, alpha 5b): (spotted) gja5b<t1/t1> ZDB-PUB-201208-39
- igsf11 (immunoglobulin superfamily member 11): (spotted) igsf11<t35ui/t35ui> ZDB-PUB-201208-39
- bnc2 (basonuclin zinc finger protein 2): (decreased amount) bnc2<utr16e1/utr16e1> ZDB-PUB-091215-35

Further genes annotated to more specific terms (1):
- serpine3 (serpin peptidase inhibitor, clade E (nexin, plasminogen activator inhibitor type 1), member 3)

Phenotype: pigment cell (sensu Vertebrata)
Identifier: ZFA:0009170
Synonyms: pigment cells (sensu Vertebrata)
Parent terms: is a pigment cell
Child terms with annotated genes: visual pigment cell (sensu Vertebrata) (1)
